Organism: Mus musculus
Source: miEAA, miRWalk GO mature

microRNAs (7):
- mmu-miR-449a-5p
- mmu-miR-9-5p
- mmu-miR-34a-5p
- mmu-miR-93-5p
- mmu-miR-199a-5p
- mmu-miR-195a-5p
- mmu-miR-7b-5p

microRNA set: GO0000012 single strand break repair
